microRNA set: coreceptor activity involved in canonical Wnt signaling pathway (GO:1904928)
Species: Homo sapiens
Database: miEAA, GO Annotations indirect mature

microRNAs (39):
- hsa-miR-1252-3p
- hsa-miR-126-3p
- hsa-miR-1277-5p
- hsa-miR-130b-5p
- hsa-miR-183-5p
- hsa-miR-190a-3p
- hsa-miR-202-3p
- hsa-miR-21-5p
- hsa-miR-221-3p
- hsa-miR-23a-3p
- hsa-miR-26a-5p
- hsa-miR-29b-3p
- hsa-miR-29c-3p
- hsa-miR-3124-3p
- hsa-miR-335-5p
- hsa-miR-3646
- hsa-miR-375-3p
- hsa-miR-410-3p
- hsa-miR-4753-3p
- hsa-miR-4768-5p
- hsa-miR-495-3p
- hsa-miR-5011-5p
- hsa-miR-5092
- hsa-miR-514a-3p
- hsa-miR-514b-3p
- hsa-miR-5571-5p
- hsa-miR-5688
- hsa-miR-580-5p
- hsa-miR-628-3p
- hsa-miR-6833-3p
- hsa-miR-6844
- hsa-miR-6873-3p
- hsa-miR-7-5p
- hsa-miR-7158-5p
- hsa-miR-8064
- hsa-miR-8485
- hsa-miR-92a-3p
- hsa-miR-940
- hsa-miR-95-5p
